# adaptive thermogenesis

Organism: Sus scrofa
Source: Gene Ontology annotations
Aspect: biological process
Evidence codes: IBA biological aspect of ancestor; IEA electronic annotation

The regulated production of heat in response to short term environmental changes, such as stress, diet or reduced temperature.

Genes annotated directly (1):
- C16orf74: involved in, IBA; IEA

Genes annotated directly: involved in, IEA (5):
SLC25A5, ZBTB7B, SLC25A4, MIMS1, LOC102165761

Genes annotated directly: involved in, IBA (4):
LOC100519130, UCP3, PM20D1, UCP2

Further genes annotated to more specific terms (2):
- CKB (creatine kinase B)
- SCT (secretin)

Identifier: GO:1990845
Parent terms: is a temperature homeostasis
Child terms with annotated genes: diet induced thermogenesis (1); futile creatine cycle (1)
